Organism: Homo sapiens
Source: ChIP-Atlas target genes
Method: ChIP-seq peaks within 1 kb of the transcription start site, averaged over public experiments; at most 1,000 genes are listed

Genes ranked by mean peak score (151):
STAT6, CASC3, RALB, CYP4F11, UBE2T, WASF2, VCP, ARHGAP24, INPP5B, ZNF547, TRAPPC2B, DYNLL1, TEX19, COQ8A, GPR137, TP53I3, SPDYE14, SPDYE10, PI4K2A, COL6A1, MCM3, AP2A1, NTNG2, TDRKH, MED30,
CHRNA7, ANK2, RASD2, OBSL1, INHA, ISOC2, ARSA, CATSPERG, UBE2QL1, ELOVL2, PTPRU, SPRING1, RNFT2, SMTN, TXLNB, ZNF260, NRSN2, MDGA1, ADGRG1, TMEM114, RAB7B, ZDHHC24, ACTN3, ZNF527, FOXS1,
ASGR2, POLR2J3, PAXBP1, ZNF518A, ERRFI1, ZNF565, ZNF146, FGD3, ECE1, ZNF773, CD300A, KLHL26, C2CD2, YJU2, CADM4, ZNF566, CXCL2, ZNF71, GDF5, GBA1, ZNF383, TNFRSF8, ZSCAN22, ATXN7L2, WSCD1,
SOX8, LMF1, ZNF850, PRRT4, DDA1, OPN4, STX6, COQ8B, FOXK1, GCDH, BRD7, ZNF571, ZNF540, RIMBP3, MAP3K13, SIRT2, NFKBIB, MAP4, ARFGEF2, KDM3A, CCDC77, FOXN2, PIK3R3, SMAP2, MICOS13,
HSD11B1L, LGR6, PCCB, H3C2, ZNF529, ZNF107, NCK1, VWA7, NECTIN2, UBE2I, DLGAP3, CABIN1, PROX1, ZCCHC24, TMEM98, SKAP2, ACTN2, ASPHD1, ZNF790, ZNF345, HDDC2, CHRFAM7A, ESPNL, TBXA2R, SPACA6,
RSPH4A, PLK5, LYPD5, METTL13, AARS2, SLC6A6, ZNF420, NFIX, BTN3A2, CIC, RABGAP1L, ZNF829, ZNF568, CCDC187, SELL, HAPLN4, IFNAR1, ETV4, IGSF21, ATP8B3, SMG8, NOD2, PLD3, C19orf47, CASP7,
CALY

Factor: ZNF621 (zinc finger protein 621)
